Organism: Homo sapiens
Source: miEAA, NPInter mature

microRNAs (5):
hsa-miR-106a-3p, hsa-miR-135b-5p, hsa-miR-28-3p, hsa-miR-3139, hsa-miR-708-3p

microRNA set: RP11-96K19.4
